Pericyte Skin Human
Homo sapiens, Enrichr library CellMarker 2024

Set type: marker genes of a cell type
Resource: http://bio-bigdata.hrbmu.edu.cn/CellMarker/

Genes (9):
PHLDA1, MCAM, PDGFRB, TINAGL1, JAG1, CFB, RGS5, TAGLN, SMN1
